# Urothelial cells

Organism: Mus musculus
Source: PanglaoDB
Organ: Urinary bladder
Germ layer: Mesoderm

Canonical markers (11):
Ivl, Nat1, Piezo1, Slc14a1, Trpv1, Umodl1, Upk1a, Upk1b, Upk2, Upk3a, Upk3b
